ZNF100 (zinc finger protein 100)
Homo sapiens, ChEA3, GTEx co-expression library

Content: the 300 genes whose expression follows the factor's most closely across GTEx samples

Co-expressed genes (300):
EDRF1, ZNF43, SASS6, TPP2, FANCM, CCDC18, TFAM, POC5, ZGRF1, EXOSC9, EDRF1-AS1, TBP, SUZ12, CEP295, TOPBP1, MTF2, FIRRM, ZNF85, ZNF318, G2E3, CNTRL, USP1, RTTN, MPHOSPH9, C4orf46,
CEP152, YEATS4, FANCD2, TAF5, TDP1, USP37, POLG2, CEP57, AGBL3, CCDC138, KIAA0586, DBF4, FBXO43, HSPA14, TMPO-AS1, HAUS6, KNTC1, SUV39H2, NGLY1, CTDSPL2, CEP85L, RNF138, EXOSC8, ZNF451, ZNF124,
HAUS3, ADNP-AS1, SETDB1, ZBTB32, ESCO1, LRR1, NPAT, C3orf38, ZKSCAN4, NUP107, KIAA1586, ZNF709, PRIM1, PMS1, ITPRIPL1, ORC2, KIF15, NUP153, SLX4, ATAD5, PPM1D, POLK, DTL, BUB1, TMF1,
FANCI, CENPH, SFR1, HASPIN, MTFR2, FAM76B, CDC25A, GINS1, NUP62, ARID4B, ZSCAN12, VRK1, NUP58, ZNF567, AHCTF1, NCAPH, TBK1, ASF1B, ZWILCH, POLR2D, PPHLN1, CNOT10, ZNF200, RNFT1, ZNF570,
AUNIP, C10orf88, GSTCD, ZNF829, ZNF546, HELLS, C16orf86, PLK4, RFC3, RAPGEF6, SMCHD1, ZNF525, EME1, ZSCAN9, TASOR, USP42, LINC01685, CDCA5, SLC38A9, RAD17, GPATCH2L, ATP23, MCM8, TPR, SENP1,
TMEM277P, CPSF3, SGO2, MGA, GLE1, S100PBP, NUF2, BBIP1, SWT1, TIPIN, RPP38, BUB1B, KIF27, CEP76, EHMT1, RBBP4, LMNB1-DT, FANCA, USPL1, HAUS8, ZSCAN29, GMPS, DNMT1, RFC4, CCNB2,
UBR5, NFYA, ADAT1, MTBP, CEP135, CCDC126, CENPL, CDC25C, RAD51, ZNF596, ARID3B, MED26, SUPT20H, ATRIP, DSN1, PIAS2, IQCB1, CCDC77, ANKAR, DIS3, NUP155, ZNF20, NEK2, KIF18A, CEP350,
DDHD1, KIF2C, ZNF730, C18orf54, CDCA2, PHTF1, VCF1, PCM1, RAD54L, BRIP1, CDC45, CBX3, C6orf163, HERC5, UIMC1, SCAF11, ORC1, TPTE2, DLGAP4-AS1, UBTD2, SPAG5, TSSK4, CCDC7, HMGB2, CDCA3,
SMC3, MED7, KNL1, PPWD1, MAP3K14-AS1, OBI1, OIP5, RMI1, XRCC2, MTPAP, LYAR, POT1, RBM26-AS1, TTK, ZNF782, SLF1, CEP72, ZNF280C, SYCE2, VASH2, INTS2, ZNF766, RSBN1L, ORC6, NR2C2,
SETX, BUD13, CREB1, ATF7IP, RBM15, TSSK3, ZNF222, NUP98, ZFAND4, ARID2, UBE2J1, CCNT1, MCM2, MMS22L, CKS2, SPATA3-AS1, CHTF18, NUP88, MIS18A, TRIP12, PBK, ANKRD61, MSH6, PAXIP1, COIL,
HYLS1, DDX20, ZNF93, HVCN1, ZNF738, ARID3A, CEP162, EXOSC3, ZNF257, BORA, RFWD3, ZNF850, ZCCHC7, RAD51AP1, SBNO1, TBCCD1, CENPU, PARP11, TMEM202-AS1, ZNF646, APH1B, MCM3AP-AS1, ZNF267, MIS18BP1, METTL14,
LEKR1, TEKTIP1, USP44, PTTG1, CDCA8, CIP2A, IL4I1, CEP43, TH2LCRR, SNX14, RNF32, CDC7, WDR53, ZBTB35, DENND4A, SPDYE1, NDUFV2-AS1, PLK1, R3HCC1L, MDC1, PRKAR2A-AS1, ZNF433, TLK2, EZH2, STAG3
